# structural constituent of presynapse

Organism: Homo sapiens
Source: Gene Ontology annotations
Aspect: molecular function
Evidence codes: IEA electronic annotation

The action of a molecule that contributes to the structural integrity of a presynapse.

Genes annotated directly (1):
- PPFIA2 (PPFI scaffold protein A2): enables, IEA

Further genes annotated to more specific terms (1):
- PLS3 (plastin 3)

Identifier: GO:0099181
Parent terms: is a structural constituent of synapse
Child terms with annotated genes: structural constituent of presynaptic actin cytoskeleton (1)
